# TG(20:1(11Z)/16:0/20:2n6)

Organism: Homo sapiens
Source: Harmonizome dataset HMDB Metabolites of Enzymes
Set type: metabolite
Association: protein-metabolite associations by manual literature curation
Measurement: association by literature curation

Genes (34):
APOA1, APOA4, APOA5, APOB, APOC3, APOE, CD36, CEL, CES1, CETP, CPT1A, CPT1B, CPT2, DGAT1, DGAT2, LIPA, LIPC, LIPE, LIPF, LIPG, LPL, MGLL, MOGAT1, MOGAT2, MOGAT3,
MTTP, P4HB, PLB1, PNLIP, PNLIPRP1, PNLIPRP2, PNPLA3, PNPLA4, SLC27A1

Link: http://www.hmdb.ca/metabolites/HMDB50344
